Organism: Sus scrofa
Source: Gene Ontology annotations
Aspect: biological process
Evidence codes: IEA electronic annotation

Genes annotated directly (1):
- MAPK8IP2 (mitogen-activated protein kinase 8 interacting protein 2): involved in, IEA

Further genes annotated to more specific terms (1):
SHANK1

GO term: nonassociative learning
A simple form of learning whereby the repeated presence of a stimulus leads to a change in the probability or strength of the response to that stimulus. There is no association of one type of stimulus with another, rather it is a generalized response to the environment.
Identifier: GO:0046958
Synonyms: unconditional response
Parent terms: is a learning
Child terms with annotated genes: habituation (1)
